# polycystic kidney disease

Organism: Homo sapiens
Source: Harmonizome dataset GAD Gene-Disease Associations
Set type: disease
Association: gene-disease associations curated from genetic association studies
Measurement: genetic association by data aggregation from genome-wide association and other genetic association studies

An autosomal dominant disease characterized by the presence of multiple cysts located_in the kidney resulting from ciliopathy that disrupts the function of primary cilium. (Human Disease Ontology, DOID_898)

Genes (10):
- ACE (angiotensin I converting enzyme)
- ADD1 (adducin 1)
- AGT (angiotensinogen)
- AGTR1 (angiotensin II receptor type 1)
- EGFR (epidermal growth factor receptor)
- NOS3 (nitric oxide synthase 3)
- PKD1 (polycystin 1, transient receptor potential channel interacting)
- PKD2 (polycystin 2, transient receptor potential cation channel)
- PKHD1 (PKHD1 ciliary IPT domain containing fibrocystin/polyductin)
- PKLR (pyruvate kinase L/R)
